# integrin alphav-beta5 complex

Organism: Rattus norvegicus
Source: Gene Ontology annotations
Aspect: cellular component
Evidence codes: IEA electronic annotation; ISO sequence orthology

An integrin complex that comprises one alphav subunit and one beta5 subunit.

Genes annotated directly (2):
- Itgav (integrin subunit alpha V): part of, IEA; ISO
- Itgb5 (integrin subunit beta 5): part of, IEA; ISO

Identifier: GO:0034684
Synonyms: alphav-beta5 integrin complex
Parent terms: is a integrin complex
